Disease: oculocutaneous albinism
Species: Mus musculus
Database: Rat Genome Database disease ontology annotations
Description: A syndrome characterized by abnormal pigmentation of the skin, hair and eyes.
Identifier: DOID:0050632
Synonyms: tyrosinase-negative albinism; tyrosinase-positive albinism; yellow mutant albinism
Parent terms: is a autosomal recessive disease; is a syndrome; is a Albinism
Child terms with annotated genes: Tietz syndrome (1); Nonsyndromic Oculocutaneous Albinism (11); Brown Oculocutaneous Albinism (1); Syndromic Oculocutaneous Albinism (49)
Evidence codes: IAGP association of genotype and phenotype; IMP mutant phenotype; ISO sequence orthology

Genes annotated directly (6):
- Slc45a2 (solute carrier family 45, member 2): IAGP from MouseDO
- Mitf (melanogenesis associated transcription factor): ISO from CTD PMID:9158138
- Hps1 (HPS1, biogenesis of lysosomal organelles complex 3 subunit 1): ISO from ClinVar; ISO PMID:16185271
- Tyr (tyrosinase): IAGP from MouseDO; IMP PMID:8197131; ISO from ClinVar PMID:10671066; 4 more | treatment, IMP PMID:15250938
- Tyrp1 (tyrosinase-related protein 1): ISO PMID:8651291
- Oca2 (oculocutaneous albinism II): IAGP from MouseDO; ISO from ClinVar PMID:10649493

Further genes annotated to more specific terms (54):
Ap3b1 Ap3d1 Bloc1s3 Bloc1s4 Bloc1s5 Bloc1s6 Card14 Ccl5 Cd27 Cxcr4 Dct Dtnbp1 Elane Etv6 Hmgcr Hps3 Hps4 Hps5 Hps6 Il1rn Il36rn Itk Kxd1 Lpin2 Lrmda
Lyst Mc1r Mefv Mvk Nlrc4 Nlrp12 Nlrp3 Nod2 Prf1 Psmb8 Pstpip1 Rab27a Rab38 Rabggta Sgsh Sh2d1a Slc24a5 Slc7a11 Slc7a7 Smchd1 Sting1 Stx11 Stxbp2 Tnfrsf1a Unc13d
Vps33a Wdr45 Xiap Zdhhc15
